ZFP36 (Homo sapiens): relations recorded in curated interaction databases

ZFP36 interacts with AGO1 (BioGRID) [PMID 29395067]; AGO2 (BioGRID) [PMID 29395067]; AGO3 (BioGRID) [PMID 29395067]; ALG13 (BioGRID) [PMID 29395067]; ANKRD17 (BioGRID) [PMID 29395067]; AP1B1 (BioGRID) [PMID 29395067]; APP (BioGRID) [PMID 21832049]; ARHGAP32 (BioGRID) [PMID 29395067]; ASNS (BioGRID) [PMID 29395067]; ATG16L1 (BioGRID) [PMID 31679460]; ATP6V1E1 (BioGRID) [PMID 21784977]; ATXN2 (BioGRID) [PMID 29395067]; CCDC85B (IntAct/BioGRID/HPRD) [PMID 16189514]; CCL3 (BioGRID) [PMID 21784977]; CDK6 (BioGRID) [PMID 22094256]; CEP192 (BioGRID) [PMID 29395067]; CEP85 (BioGRID) [PMID 29395067]; CNOT1 (IntAct/DIP/BioGRID) [PMID 23644599, 29395067]; CNOT10 (BioGRID) [PMID 29395067]; CNOT11 (BioGRID) [PMID 29395067]; CNOT2 (BioGRID) [PMID 29395067]; CNOT3 (BioGRID) [PMID 29395067]; CNOT4 (BioGRID) [PMID 29395067]; CNOT6 (BioGRID) [PMID 21078877, 29395067]; CNOT6L (BioGRID) [PMID 21078877, 29395067].
ZFP36 interacts with CNOT7 (BioGRID) [PMID 21078877, 29395067]; CNOT8 (BioGRID) [PMID 21078877, 29395067]; CNOT9 (BioGRID) [PMID 29395067]; COMMD6 (BioGRID) [PMID 21784977]; CPEB1 (BioGRID) [PMID 29395067]; CPEB4 (BioGRID) [PMID 29395067]; CUL4B (BioGRID) [PMID 30945288]; CXCL8 (BioGRID) [PMID 30917308]; DCP1A (IntAct/BioGRID/HPRD) [PMID 16364915, 29395067]; DCP1B (BioGRID) [PMID 21964062, 29395067]; DCP2 (IntAct/BioGRID/HPRD) [PMID 16364915]; DDX17 (IntAct/DIP) [PMID 18334637]; DDX6 (BioGRID/HPRD) [PMID 16364915, 29395067]; DHX36 (BioGRID) [PMID 21964062]; DNAJA1 (BioGRID) [PMID 29395067]; DNAJA2 (BioGRID) [PMID 29395067]; DNAJB1 (BioGRID) [PMID 21964062]; DPYSL4 (BioGRID) [PMID 29395067]; DUSP2 (BioGRID) [PMID 21784977]; DYRK1A (BioGRID) [PMID 29395067]; EDC3 (IntAct/BioGRID/HPRD) [PMID 16364915, 29395067]; EDC4 (IntAct/BioGRID/HPRD) [PMID 16364915]; EIF4E (BioGRID) [PMID 29395067]; EIF4E2 (BioGRID) [PMID 29395067]; EIF4ENIF1 (BioGRID) [PMID 29395067].
ZFP36 interacts with ESRP2 (BioGRID) [PMID 29395067]; EXOSC6 (BIND/BioGRID/HPRD) [PMID 15231747]; EXOSC8 (BIND/IntAct/BioGRID/HPRD) [PMID 15231747]; FAM120A (BioGRID) [PMID 29395067]; FAM193A (BioGRID) [PMID 29395067]; FBXW7 (BioGRID) [PMID 31679460]; FHL3 (IntAct/BioGRID) [PMID 27107012]; FUBP3 (BioGRID) [PMID 29395067]; GARRE1 (BioGRID) [PMID 29395067]; GIGYF1 (BioGRID) [PMID 29395067, 30917308]; GIGYF2 (BioGRID) [PMID 29395067]; GLE1 (BioGRID) [PMID 29395067]; GNAI1 (BioGRID) [PMID 22310500]; GPBP1 (BioGRID) [PMID 29395067]; HDAC1 (BioGRID) [PMID 19738286]; HDAC3 (BioGRID) [PMID 19738286]; HDAC7 (BioGRID) [PMID 19738286]; HELZ (BioGRID) [PMID 29395067]; HMGB1 (HPRD) [PMID 11748221]; HNRNPA2B1 (BioGRID) [PMID 21784977]; HOXC9 (IntAct/BioGRID) [PMID 20211142]; HSPA4 (BioGRID) [PMID 20221403]; IGF2BP1 (BioGRID) [PMID 29395067]; IGF2BP2 (BioGRID) [PMID 29395067]; JPH3 (IntAct) [PMID 32814053].
ZFP36 interacts with KANK2 (BioGRID) [PMID 29395067]; KIAA1671 (BioGRID) [PMID 29395067]; KIF7 (BioGRID) [PMID 29395067]; KLHL2 (BioGRID) [PMID 21784977]; L3MBTL2 (BioGRID) [PMID 29395067]; LARP4B (BioGRID) [PMID 29395067]; LIN28A (BioGRID) [PMID 22210895]; LSM12 (BioGRID) [PMID 29395067]; LSM14B (BioGRID) [PMID 29395067]; LZTS2 (BioGRID) [PMID 29395067]; MAGED1 (BioGRID) [PMID 29395067]; MAP3K4 (BioGRID) [PMID 20221403]; MAPK1 (HPRD) [PMID 7768935]; MAPKAPK2 (BioGRID/HPRD) [PMID 14688255, 18326031]; MARF1 (BioGRID) [PMID 29395067]; MCRIP1 (BioGRID) [PMID 29395067]; MED30 (BioGRID) [PMID 21784977]; METTL9 (BioGRID) [PMID 21784977]; MEX3A (BioGRID) [PMID 29395067]; MEX3D (BioGRID/HPRD) [PMID 16364915, 29395067]; MIR16-1 (BioGRID) [PMID 15766526]; MKRN2 (BioGRID) [PMID 29395067]; MOV10 (BioGRID) [PMID 29395067]; NCKAP5L (BioGRID) [PMID 29395067]; NCL (BioGRID) [PMID 20221403].
ZFP36 interacts with NFKB1 (BioGRID) [PMID 19738286]; NME7 (BioGRID) [PMID 29395067]; NUP214 (BioGRID/HPRD) [PMID 14766228]; NYNRIN (BioGRID) [PMID 29395067]; OTUD3 (BioGRID) [PMID 34853315]; OTUD4 (BioGRID) [PMID 29395067]; PABPC1 (BioGRID) [PMID 20221403, 21078877]; PAN2 (BioGRID) [PMID 21078877, 29395067]; PAN3 (BioGRID) [PMID 29395067]; PATL1 (BioGRID) [PMID 29395067]; PECAM1 (IntAct) [PMID 32814053]; PPP1R13B (BioGRID) [PMID 29395067]; PPP2CA (BioGRID) [PMID 17170118]; PPP2CB (BioGRID) [PMID 21784977]; PRMT2 (IntAct) [PMID 35914814]; PRR5L (BioGRID) [PMID 21964062]; PRRC2A (BioGRID) [PMID 29395067]; PRRC2B (BioGRID) [PMID 29395067]; PRRC2C (BioGRID) [PMID 29395067]; PTGS2 (BIND) [PMID 15766526]; PUM1 (BioGRID) [PMID 29395067]; PUM2 (BioGRID) [PMID 29395067]; R3HDM1 (BioGRID) [PMID 29395067]; R3HDM2 (BioGRID) [PMID 29395067]; RAVER1 (BioGRID) [PMID 29395067].
ZFP36 interacts with RBMS1 (BioGRID) [PMID 29395067]; RBMS2 (BioGRID) [PMID 29395067]; RC3H1 (BioGRID) [PMID 29395067]; RC3H2 (BioGRID) [PMID 29395067]; RGS16 (BioGRID) [PMID 21784977]; RIBC1 (BioGRID) [PMID 29395067]; RUNX1T1 (IntAct/BioGRID) [PMID 32296183]; SAMD4B (BioGRID) [PMID 29395067]; SEC16A (BioGRID) [PMID 29395067]; SECISBP2 (BioGRID) [PMID 29395067]; SF1 (IntAct) [PMID 26420826]; SFN (HPRD) [PMID 11886850]; SH3KBP1 (BioGRID) [PMID 20221403]; SMAP2 (BioGRID) [PMID 29395067]; SMG5 (BioGRID) [PMID 29395067]; SMG7 (BioGRID) [PMID 29395067]; SPRY2 (BioGRID) [PMID 21784977]; STAU2 (BioGRID) [PMID 29395067]; STIL (BioGRID) [PMID 29395067]; STK40 (BioGRID) [PMID 21784977]; SUFU (BioGRID) [PMID 29395067]; TANK (BioGRID) [PMID 21784977]; TARS2 (BioGRID) [PMID 29395067]; TBK1 (BioGRID) [PMID 29395067]; TBKBP1 (BioGRID) [PMID 29395067].
ZFP36 interacts with TCHP (BioGRID) [PMID 29395067]; TDRD3 (BioGRID) [PMID 29395067]; TFRC (BioGRID) [PMID 23102618]; TIAL1 (BioGRID) [PMID 29395067]; TNF (BioGRID) [PMID 15014438, 21784977, 30917308, 31679460]; TNKS1BP1 (BioGRID) [PMID 29395067]; TNRC6A (BioGRID) [PMID 29395067]; TNRC6B (BioGRID) [PMID 29395067]; TNRC6C (BioGRID) [PMID 29395067]; TOP3B (BioGRID) [PMID 29395067]; TRAF2 (BioGRID) [PMID 25056949]; TRIM56 (BioGRID) [PMID 29395067]; TRIP6 (BioGRID) [PMID 29395067]; TROAP (BioGRID) [PMID 29395067]; TTC31 (BioGRID) [PMID 29395067]; TUT4 (BioGRID) [PMID 29395067]; UBAP2L (BioGRID) [PMID 29395067]; UPF1 (BioGRID/HPRD) [PMID 16364915, 29395067]; UPF2 (BIND/IntAct/BioGRID/HPRD) [PMID 15231747]; USP54 (BioGRID) [PMID 29395067]; VIM (IntAct) [PMID 32814053]; WDR6 (BioGRID) [PMID 29395067]; XPO1 (BioGRID) [PMID 26673895]; XRN1 (BIND/BioGRID/HPRD) [PMID 15231747, 21964062]; YTHDF1 (BioGRID) [PMID 29395067].
ZFP36 interacts with YTHDF2 (BioGRID) [PMID 29395067]; YTHDF3 (BioGRID) [PMID 29395067]; YWHAB (BioGRID/HPRD) [PMID 11886850, 14688255, 17170118]; YWHAG (HPRD) [PMID 11886850]; YWHAH (BioGRID/HPRD) [PMID 11886850]; YWHAQ (BioGRID) [PMID 15014438, 21078877]; ZC3H7A (BioGRID) [PMID 29395067]; ZC3H7B (BioGRID) [PMID 29395067]; ZDHHC17 (IntAct/BioGRID) [PMID 24705354]; ZEB2 (BioGRID) [PMID 21784977]; ZNF598 (BioGRID) [PMID 29395067].
ZFP36 is in a complex with AGO2 (CORUM) [PMID 15766526]; AGO4 (CORUM) [PMID 15766526]; HNRNPD (CORUM) [PMID 22203679].